Curated Gene Ontology annotations of one organism
Evidence codes: EXP inferred from experiment; IDA direct assay; ISS sequence or structural similarity; NAS non-traceable author statement; TAS traceable author statement

extracellular region (cellular component, GO:0005576)
- P85168 (Bradykinin-potentiating peptide 12a): located in, EXP PMID:15245866
- O93523 (Zinc metalloproteinase-disintegrin-like bothropasin): located in, IDA PMID:28690013
- P85163 (Bradykinin-potentiating peptide 14a): located in, EXP PMID:15245866
- Q98SP2 (Zinc metalloproteinase/disintegrin): located in, IDA PMID:1523677
- Q98UF9 (Zinc metalloproteinase-disintegrin-like HF3): located in, EXP PMID:15336556
- P31989 (Zinc metalloproteinase/disintegrin): located in, EXP PMID:16919699; located in, EXP PMID:8419314
- P85160 (Bradykinin-potentiating peptide 7a): located in, EXP PMID:15245866
- Q9PW56 (Bradykinin-potentiating and C-type natriuretic peptides): located in, IDA PMID:25688758
- Q5W959 (Snake venom serine protease HS114): located in, EXP PMID:30145175
- Q0NZX5 (Zinc metalloproteinase/disintegrin): located in, EXP PMID:10471323; located in, EXP PMID:16919699
- P85161 (Bradykinin-potentiating peptide 11d): located in, EXP PMID:15245866
- P85169 (Bradykinin-potentiating peptide 13b): located in, EXP PMID:15245866
- Q6LEM5 (Bradykinin-potentiating and C-type natriuretic peptides): located in, IDA PMID:25688758; located in, EXP PMID:18200607; located in, IDA PMID:9037028
- P0DI88 (L-amino-acid oxidase): located in, EXP PMID:19101583; located in, EXP PMID:18346051
- P84026 (Thrombin inhibitor subunit 1): located in, EXP PMID:12927776
- P01022 (Bradykinin-potentiating peptide 10b): located in, IDA PMID:25688758
- Q90X23 (Snake venom vascular endothelial growth factor toxin): located in, EXP PMID:11517227
- P85162 (Bradykinin-potentiating peptide 12c): located in, EXP PMID:15245866
- O13069 (Thrombin-like enzyme KN-BJ 2): located in, EXP PMID:9490060; located in, EXP PMID:20146532

L-amino-acid oxidase activity (molecular function, GO:0001716)
- P0DI88: enables, EXP PMID:19101583; enables, EXP PMID:18346051

L-phenylalaine oxidase activity (molecular function, GO:0106329)
- P0DI88: enables, EXP PMID:18346051; enables, EXP PMID:19101583

glutaminyl-peptide cyclotransferase activity (molecular function, GO:0016603)
- QPCT (Glutaminyl-peptide cyclotransferase): enables, ISS

metalloendopeptidase activity (molecular function, GO:0004222)
- O93523: enables, IDA PMID:19254739; enables, IDA PMID:28690013
- Q98SP2: enables, IDA PMID:8087204

metalloendopeptidase inhibitor activity (molecular function, GO:0008191)
- Q9PW56: enables, IDA PMID:25688758
- Q6LEM5: enables, IDA PMID:25688758
- P01022: enables, IDA PMID:25688758
- Q9DGI0 (Antihemorrhagic factor BJ46a): enables, IDA PMID:21257828

peptidyl-dipeptidase inhibitor activity (molecular function, GO:0060422)
- Q9PW56: enables, IDA PMID:12716428
- Q6LEM5: enables, NAS PMID:9037028

zinc ion binding (molecular function, GO:0008270)
- QPCT: enables, ISS

blood vessel diameter maintenance (biological process, GO:0097746)
- Q9PW56: involved in, IDA PMID:12716428
- Q6LEM5: involved in, NAS PMID:9037028

negative regulation of blood pressure (biological process, GO:0045776)
- Q9PW56: involved in, IDA PMID:12716428

negative regulation of protein kinase activity (biological process, GO:0006469)
- Q9PW56: involved in, NAS PMID:12716428
- Q6LEM5: involved in, NAS PMID:9037028

negative regulation of proteolysis (biological process, GO:0045861)
- Q9DGI0: involved in, IDA PMID:21257828

protein maturation (biological process, GO:0051604)
- QPCT: involved in, ISS

venom-mediated fibrinogenolysis (biological process, GO:0044485)
- O93523: involved in, IDA PMID:19254739

venom-mediated hemorrhage (biological process, GO:0044358)
- O93523: involved in, IDA PMID:19254739; involved in, IDA PMID:24433992
- Q98UF9: involved in, IDA PMID:24433992

venom-mediated suppression of platelet aggregation (biological process, GO:0044477)
- O93523: involved in, TAS PMID:20664911
- P22028 (Zinc metalloproteinase-disintegrin-like botrocetin): involved in, IDA PMID:15665869
- Q98SP2: involved in, TAS PMID:20664911

venom-mediated vasodilation via suppression of angiotensin maturation (biological process, GO:0140166)
- Q9PW56: involved in, IDA PMID:25688758
- Q6LEM5: involved in, IDA PMID:25688758
- P01022: involved in, IDA PMID:25688758

Organism: Bothrops jararaca
